Organism: Danio rerio
Source: FishEnrichr library GO Biological Process GeneRIF Predicted zscore
Set type: genes predicted for the term from their co-expression with genes already linked to it

Genes (70):
akt2, appb, arhgap1, atp6v0ca, cacng2a, ccdc136b, chd5, clstn1, cntn1b, col18a1a, cplx2a, crhb, dld, dmxl2, en2a, epha4a, ewsr1a, fabp7a, fus, gabrb2a, gas6, gja1b, glra1, greb1, gsk3ba,
hoxd4a, jam3b, kif1b, lamb1a, macf1a, mapk8ip3, maptb, mdka, meox1, mlc1, mtbl, myh10, myo18aa, ndrg4, nkx6-2, notch3, npy, nr2f1a, nr2f2, otx2b, pgk1, pth2, qkia, rab11a, robo2,
rock2a, s100b, scn8aa, shox, six3b, slc17a7a, slc1a2b, slc4a4a, slc6a5, smad1, sptan1, synj1, tfap2a, thrb, uqcrb, wnk1b, yap1, zbtb16a, zbtb4, zeb1b

Gene list: synaptic growth at neuromuscular junction (GO:0051124)
